Disease: infantile myofibromatosis 2
Species: Homo sapiens
Database: Alliance of Genome Resources disease annotations
Description: An infantile myofibromatosis that has material basis in heterozygous mutation in the NOTCH3 gene on chromosome 19p13.
Identifier: DOID:0070667
Synonyms: IMF2
Parent terms: is a autosomal dominant disease; is a infantile myofibromatosis
Evidence codes: IAGP association of genotype and phenotype

Associated genes (1):
- NOTCH3 (notch receptor 3): implicated, IAGP
